Organism: Candida tropicalis MYA-3404
Source: Gene Ontology annotations
Aspect: biological process
Evidence codes: IEA electronic annotation

Genes annotated directly: acts upstream of or within, IEA (8):
ADH1, CHS7, CRK1, CTRG_01910, RAP1, SFL1, SFL2, YVC1

GO term: flocculation
The reversible, non-sexual aggregation of single-celled organisms in suspension to form aggregates of many cells known as flocs.
Identifier: GO:0000128
Synonyms: cell-cell adhesion involved in flocculation
Parent terms: is a biological process involved in intraspecies interaction between organisms; is a adhesion between unicellular organisms
